Phenotype: Aplasia/Hypoplasia of the 1st metacarpal
Species: Homo sapiens
Database: Human Phenotype Ontology gene annotations
Description: Aplasia or Hypoplasia affecting the 1st metacarpal. In contrast to the metacarpals 2-5, the first metacarpal is embryologically of phalangeal origin and as such equivalent to the proximal phalanges of the digits 2-5 (whereas the proximal phalanx of the thumb is equivalent to the middle phalanges of the other digits).
Identifier: HP:0010026
Synonyms: Absent/small 1st long bone of hand; Absent/underdeveloped 1st long bone of hand
Parent terms: is a Aplasia/Hypoplasia involving the metacarpal bones; is a Aplasia/Hypoplasia of the phalanges of the thumb; is a Abnormal 1st metacarpal morphology
Child terms with annotated genes: Short 1st metacarpal (31); Aplasia of the 1st metacarpal (8)

Genes with this phenotype in their diseases (2):
- GDF5 (growth differentiation factor 5): Brachydactyly type C (ORPHA:93384, very frequent)
- BMPR1B (bone morphogenetic protein receptor type 1B): Brachydactyly type C (ORPHA:93384, very frequent)

Further genes annotated to more specific terms (36):
- SOX9 (SRY-box transcription factor 9)
- FIG4 (FIG4 phosphoinositide 5-phosphatase)
- VAC14 (VAC14 component of PIKFYVE complex)
- FZD2 (frizzled class receptor 2)
- RAD21 (RAD21 cohesin complex component)
- MEG3 (maternally expressed 3)
- XRCC2 (X-ray repair cross complementing 2)
- SRCAP (Snf2 related CREBBP activator protein)
- NIPBL (NIPBL cohesin loading factor)
- BRD4 (bromodomain containing 4)
- PCNT (pericentrin)
- CANT1 (calcium activated nucleotidase 1)
- SF3B4 (splicing factor 3b subunit 4)
- FANCD2 (FA complementation group D2)
- SMC1A (structural maintenance of chromosomes 1A)
- NOG (noggin)
- ACVR1 (activin A receptor type 1)
- HDAC8 (histone deacetylase 8)
- SETBP1 (SET binding protein 1)
- MAU2 (MAU2 sister chromatid cohesion factor)
- VPS35L (VPS35 endosomal protein sorting factor like)
- RTL1 (retrotransposon Gag like 1)
- FANCI (FA complementation group I)
- LEF1 (lymphoid enhancer binding factor 1)
- BNIP1 (BCL2 interacting protein 1)
- LAMA5 (laminin subunit alpha 5)
- TRIO (trio Rho guanine nucleotide exchange factor)
- SHH (sonic hedgehog signaling molecule)
- HOXA13 (homeobox A13)
- ROBO1 (roundabout guidance receptor 1)
- TBX5 (T-box transcription factor 5)
- DLK1 (delta like non-canonical Notch ligand 1)
- TOP2B (DNA topoisomerase II beta)
- SALL4 (spalt like transcription factor 4)
- SMC3 (structural maintenance of chromosomes 3)
- LMBR1 (limb development membrane protein 1)
